Natural Killer Cell Precursor -> Natural Killer Cell Surface Expression Markers
Homo sapiens, Enrichr library Elsevier Pathway Collection

Set type: genes taking part in a curated pathway
Resource: http://www.transgene.ru/disease-pathways/

Genes (78):
- KIR2DS3 (killer cell immunoglobulin like receptor, two Ig domains and short cytoplasmic tail 3)
- MICA (MHC class I polypeptide-related sequence A)
- FCGR2C (Fc gamma receptor IIc (gene/pseudogene))
- TRA (T cell receptor alpha locus)
- ITGB2 (integrin subunit beta 2)
- PDGFRA (platelet derived growth factor receptor alpha)
- LILRB1 (leukocyte immunoglobulin like receptor B1)
- CD40LG (CD40 ligand)
- CD70 (CD70 molecule)
- TNFSF8 (TNF superfamily member 8)
- FASLG (Fas ligand)
- TNFRSF14 (TNF receptor superfamily member 14)
- SLAMF1 (signaling lymphocytic activation molecule family member 1)
- CD59 (CD59 molecule (CD59 blood group))
- IL15RA (interleukin 15 receptor subunit alpha)
- TLR8 (toll like receptor 8)
- IL7R (interleukin 7 receptor)
- FCGR3A (Fc gamma receptor IIIa)
- ITGA5 (integrin subunit alpha 5)
- SIRPA (signal regulatory protein alpha)
- LAG3 (lymphocyte activating 3)
- PTPRC (protein tyrosine phosphatase receptor type C)
- SYK (spleen associated tyrosine kinase)
- FAS (Fas cell surface death receptor)
- FCGR1A (Fc gamma receptor Ia)
- KIR2DS4 (killer cell immunoglobulin like receptor, two Ig domains and short cytoplasmic tail 4 (gene/pseudogene))
- CCR7 (C-C motif chemokine receptor 7)
- LILRB2 (leukocyte immunoglobulin like receptor B2)
- PDCD1 (programmed cell death 1)
- CXCR1 (C-X-C motif chemokine receptor 1)
- CD2 (CD2 molecule)
- FPR2 (formyl peptide receptor 2)
- IL18RAP (interleukin 18 receptor accessory protein)
- KIR3DS1 (killer cell immunoglobulin like receptor, three Ig domains and short cytoplasmic tail 1)
- CD226 (CD226 molecule)
- ICAM1 (intercellular adhesion molecule 1)
- HLA-B (major histocompatibility complex, class I, B)
- CD33 (CD33 molecule)
- CD6 (CD6 molecule)
- KLRC1 (killer cell lectin like receptor C1)
- NCAM1 (neural cell adhesion molecule 1)
- FPR1 (formyl peptide receptor 1)
- LAMP2 (lysosome associated membrane protein 2)
- STX11 (syntaxin 11)
- CD38 (CD38 molecule)
- CD44 (CD44 molecule (IN blood group))
- CD19 (CD19 molecule)
- CD48 (CD48 molecule)
- IL2RA (interleukin 2 receptor subunit alpha)
- CD1D (CD1d molecule)
- FCRL6 (Fc receptor like 6)
- CD69 (CD69 molecule)
- NCR2 (natural cytotoxicity triggering receptor 2)
- HLA-A (major histocompatibility complex, class I, A)
- IGF1R (insulin like growth factor 1 receptor)
- KIR3DL2 (killer cell immunoglobulin like receptor, three Ig domains and long cytoplasmic tail 2)
- CD274 (CD274 molecule)
- FCER2 (Fc epsilon receptor II)
- ENTPD2 (ectonucleoside triphosphate diphosphohydrolase 2)
- CLEC2D (C-type lectin domain family 2 member D)
- CD55 (CD55 molecule (Cromer blood group))
- CXCR3 (C-X-C motif chemokine receptor 3)
- SEMA4D (semaphorin 4D)
- SEMA7A (semaphorin 7A (JohnMiltonHagen blood group))
- CD96 (CD96 molecule)
- NCR1 (natural cytotoxicity triggering receptor 1)
- CD300A (CD300a molecule)
- LTA (lymphotoxin alpha)
- CD34 (CD34 molecule)
- CD40 (CD40 molecule)
- KLRK1 (killer cell lectin like receptor K1)
- LILRB4 (leukocyte immunoglobulin like receptor B4)
- KIR2DL2 (killer cell immunoglobulin like receptor, two Ig domains and long cytoplasmic tail 2)
- IL17RA (interleukin 17 receptor A)
- NCR3 (natural cytotoxicity triggering receptor 3)
- NTRK1 (neurotrophic receptor tyrosine kinase 1)
- ADORA2A (adenosine A2a receptor)
- CD7 (CD7 molecule)
